Gene set: foveal
Species: Homo sapiens
Database: Harmonizome dataset GeneRIF Biological Term Annotations
Set type: biological term
Association: gene-biological term associations from literature-supported statements describing functions of genes
Measurement: association by literature curation

Genes (10):
ABCA4 AIPL1 CEP290 GUCA1A IMPDH1 KCNV2 PAX6 RLBP1 SLC38A8 TULP1
